Gene set: PMC3079800__F1
Species: Homo sapiens
Database: Harmonizome dataset PFOCR Pathway Figure Associations 2024
Description: Parenteral Nutrition Impairs Lymphotoxin B Receptor Signaling via NF- KB (Pathway Figure Optical Character Recognition, )
Study: PMC3079800
Link: https://pfocr.wikipathways.org/figures/PMC3079800__F1.html
Set type: pathway
Association: protein-pathway associations extracted from figures in published literature
Measurement: association by literature curation

Genes (8):
CCL19 CCL20 CCL25 IL10 IL16 LTBR MADCAM1 RELB
